Factor: msl-1 (male-specific lethal 1) (part 1 of 3)
Species: Drosophila melanogaster
Database: GTRD 18.06
Method: at least one ChIP-seq meta-cluster of the factor in the promoter, -1000 to +100 bp from the transcription start site

Bound genes (6932):
128up, 14-3-3epsilon, 14-3-3zeta, 140up, 4E-T, 5-HT7, 5PtaseI, a10, a6, AANATL7, Aasdh, Aatf, ab, Abca3, ABCB7, Abcd1, Abcd3, Abd-B, Abi, Abl, Abp1, abs, Ac76E, Acadvl, Acat1,
Acat2, Acbp1, Acbp2, ACC, Ace, Acer, Acf, achi, Ack, Ack-like, Acn, ACOX1, Acox3, Acph-1, acs, Acsl, Acsx1R, Acsx2, Act42A, Act5C, Actbeta, Actn, Actn3, ACXD, Acyp,
Acyp2, Ada, Ada2a, Ada2b, Ada3, Adar, Adat1, Adck1, Adck5, ADD1, Adf1, AdipoR, Adk2, Adk3, Adsl, Adss, Aduk, Aef1, Afg3l2, aft, Afti, AGBE, AgmNAT, AGO1, AGO2,
Agpat1, Agpat2, Agpat3, Agpat4, Agps, agt, Ahcy, AhcyL1, AIMP1, AIMP2, AIMP3, ais, Ak1, Ak2, Ak6, Akap200, AkhR, akirin, Akr1B, Akt, Aladin, AlaRS, AlaRS-m, Alas, alc,
Ald1, Aldh, Aldh-III, Aldh7A1, Alg1, Alg11, Alg12, Alg13, Alg14, Alg2, Alg3, Alg7, Alg9, Alh, alien, ALiX, AlkB, Alms1a, Alp1, Alp12, alph, alpha-Cat, alpha-Catr, alpha-Est1, alpha-Est10,
alpha-Est7, alpha-Man-Ia, alpha-Man-Ib, alpha-Man-IIa, alpha-Man-IIb, alpha-PheRS, alpha-Spec, alpha4GT1, alphaKap4, alphaSnap, alphaTub84B, alphaTub84D, Alr, alt, amn, AMPdeam, Amph, AMPKalpha, amrt, Amun, amx, ana, ana1, ana2, ana3,
Ance, anchor, angel, Ank, Ank2, Ankle2, anne, anox, Anp, Ant2, AnxB11, AnxB9, Aos1, ap, AP-1-2beta, AP-1gamma, AP-1mu, AP-1sigma, AP-2alpha, AP-2mu, AP-2sigma, Apc, APC10, Apc2, aph-1,
aPKC, Apl, apolpp, app, APP-BP1, Appl, Aprt, Aps, apt, Apt1, Aptx, AQP, Arc42, Archease, Arf1, Arf4, Arf6, ArfGAP1, ArfGAP3, Arfip, Arfrp1, Argk2, Arglu1, Argp, ArgRS,
ArgRS-m, ari-1, ari-2, Arl1, Arl2, Arl4, Arl5, Arl6IP1, Arl8, arm, armi, Arms, Arp1, Arp10, Arp3, Arp5, Arp53D, Arp6, Arpc1, Arpc2, Arpc3A, Arpc3B, Arpc4, arr, Ars2,
Art1, Art3, Art4, Art7, Art8, Arts, Arv1, arx, Asap, Asator, Asciz, asf1, ash1, ash2, Ask1, asl, AsnRS, AsnRS-m, asp, Asph, ASPP, AspRS, AspRS-m, asrij, asRNA:CR11538,
asRNA:CR42254, asRNA:CR42547, asRNA:CR42871, asRNA:CR43257, asRNA:CR43425, asRNA:CR43426, asRNA:CR43467, asRNA:CR43470, asRNA:CR43609, asRNA:CR43629, asRNA:CR43730, asRNA:CR43786, asRNA:CR43864, asRNA:CR43933, asRNA:CR43957, asRNA:CR43964, asRNA:CR44019, asRNA:CR44030, asRNA:CR44031, asRNA:CR44169, asRNA:CR44179, asRNA:CR44340, asRNA:CR44367, asRNA:CR44368, asRNA:CR44375,
asRNA:CR44381, asRNA:CR44390, asRNA:CR44429, asRNA:CR44690, asRNA:CR44724, asRNA:CR44793, asRNA:CR44843, asRNA:CR44850, asRNA:CR44960, asRNA:CR44962, asRNA:CR44969, asRNA:CR44982, asRNA:CR44987, asRNA:CR44989, asRNA:CR45008, asRNA:CR45009, asRNA:CR45131, asRNA:CR45142, asRNA:CR45143, asRNA:CR45175, asRNA:CR45209, asRNA:CR45479, asRNA:CR45481, asRNA:CR45501, asRNA:CR45518,
asRNA:CR45525, asRNA:CR45612, asRNA:CR45623, asRNA:CR45714, asRNA:CR45789, asRNA:CR45806, asRNA:CR45828, asRNA:CR45873, asRNA:CR45874, asRNA:CR45891, asRNA:CR45895, asRNA:CR45912, asRNA:CR45924, asRNA:CR45928, asRNA:CR45929, asRNA:CR46005, asRNA:CR46029, asRNA:CR46067, asRNA:CR46070, asRNA:CR46071, asRNA:CR46082, asRNA:CR46093, asRNA:CR46104, asRNA:CR46107, asRNA:CR46262,
asRNA:CR46263, ast, AstA-R1, AstC, asun, Asx, Atac1, Atac3, Atat, ATbp, Atet, Atg1, Atg13, Atg14, Atg16, Atg17, Atg18a, Atg18b, Atg2, Atg3, Atg4b, Atg5, Atg6, Atg7, Atg8a,
Atg9, atl, atms, atos, Atox1, ATP6AP2, ATP7, ATP8A, Atpalpha, ATPCL, ATPsynB, ATPsynbeta, ATPsynC, ATPsynCF6, ATPsynD, ATPsynE, ATPsynF, ATPsynG, ATPsyngamma, ATPsynO, Atu, Atx2, Atxn7, aurA, aurB,
aus, aux, ave, Aven, awd, Axn, axo, Axs, Axud1, az2, B4, B52, bab2, babo, Bacc, baf, bai, Baldspot, ball, bam, Bap170, Bap55, Bap60, barc, bark,
baz, bbc, bbg, BBIP1, BBS1, bbx, bc10, Bcat, bcd, bchs, BckdhA, BckdhB, BCL7-like, bcn92, Bdbt, bdg, Bdp1, bdwf, BEAF-32, beag, beat-Ia, beat-IIIc, beg, bel, Bem46,
ben, bero, Best1, Bet1, Bet3, Bet5, beta'COP, beta-Man, beta-PheRS, beta-Spec, beta4GalNAcTA, beta4GalNAcTB, beta4GalT7, betaCOP, betaGlu, betaTub56D, betaTub97EF, BHD, bi, bic, BicC, BicD, Bicra, bif, BigH1,
bigmax, Bin1, bin3, bip1, Bka, Blos1, Blos4, blot, blp, blw, bma, Bmcp, bmm, BNIP3, bnl, boca, bocks, BOD1, Boh2, boi, bol, bon, bonsai, Boot, bora,
BORCS5, BORCS6, BORCS7, borr, botv, bou, br, Br140, brat, Brca2, Brd7-9, Brd8, Bre1, Brf, brk, brm, Brms1, brn, Bro, Brr2, Bruce, brun, brv3, BRWD3, brwl,
bs, bsd, bsf, Bsg, bsk, bt, BTBD9, BtbVII, BthD, btn, Btnd, btz, Bub1, Bub3, BubR1, Buffy, bug, Bug22, BuGZ, Bulli, bun, bur, bves, bwa, Bx,
Bx42, bys, c(3)G, c11.1, c12.1, c12.2, C15, C3G, ca, CaBP1, cact, cactin, cad, Cad74A, Cad87A, Cad99C, CadN, Cadps, Caf1-105, Caf1-180, Caf1-55, cag, CAHbeta, cal1, CalpA,
CalpB, Calr, Cals, caly, Cam, CaMKII, Camp, cana, CanB, CanB2, Cand1, CAP, Cap-D2, Cap-D3, Cap-G, Cap-H2, Caper, Capr, caps, capu, car, CASK, Cat, cathD, Catsup,
caup, cav, caz, cbc, Cbl, Cbp20, Cbp80, Cbs, cbt, Ccdc114, CCDC53, Ccdc58, Ccdc85, CCHa1-R, Ccm3, Ccs, CCT1, CCT2, CCT3, CCT4, CCT5, CCT6, CCT7, CCT8, Ccz1,
CD98hc, Cda5, CDase, Cdc14, Cdc16, Cdc27, Cdc2rk, Cdc37, Cdc42, Cdc45, Cdc5, Cdc50, Cdc6, Cdc7, Cdep, CdGAPr, cdi, Cdk12, Cdk2, CDK2AP1, Cdk4, Cdk7, Cdk8, Cdk9, cdm,
Cds, ced-6, CenB1A, CenG1A, Cep135, Cep164, Cep97, Cerk, cert, cerv, Cf2, Cfp1, Cftr, cg, CG10011, CG10026, CG10038, CG10053, CG10055, CG10077, CG10098, CG10126, CG10137, CG10139, CG10147,
CG10151, CG10165, CG10171, CG10177, CG10184, CG10185, CG10194, CG10195, CG10208, CG10209, CG10214, CG10222, CG10232, CG1024, CG10254, CG10265, CG10283, CG10286, CG10321, CG10324, CG10332, CG10333, CG10336, CG10338, CG10340,
CG10343, CG10347, CG10353, CG10365, CG10375, CG10376, CG10383, CG10395, CG10405, CG10417, CG10418, CG10428, CG10431, CG10433, CG10435, CG10444, CG10445, CG10462, CG10465, CG10466, CG10467, CG10470, CG10494, CG10508, CG10510,
CG10512, CG10513, CG10516, CG10527, CG10543, CG10555, CG10561, CG10565, CG10576, CG10581, CG10584, CG10600, CG10602, CG10616, CG10628, CG10631, CG10638, CG10646, CG10669, CG10674, CG10681, CG10731, CG10737, CG10738, CG1074,
CG10747, CG10802, CG10803, CG10804, CG10809, CG10853, CG10859, CG10863, CG10864, CG10866, CG10874, CG10898, CG10903, CG10904, CG10914, CG10927, CG10931, CG10936, CG10939, CG10947, CG10948, CG10949, CG10958, CG10959, CG10962,
CG10973, CG10984, CG1103, CG11030, CG11035, CG11044, CG1105, CG11050, CG11052, CG11076, CG11089, CG11095, CG11099, CG11109, CG11110, CG11122, CG11123, CG11125, CG11134, CG11149, CG11151, CG1116, CG11170, CG11178, CG11180,
CG11200, CG11247, CG11257, CG11263, CG11267, CG11279, CG11342, CG11353, CG11357, CG11360, CG11362, CG11367, CG11384, CG11396, CG11398, CG11403, CG11409, CG11413, CG11414, CG11417, CG1142, CG11426, CG11436, CG11444, CG11454,
CG11456, CG1146, CG11474, CG11504, CG11523, CG11537, CG11555, CG11560, CG11562, CG11563, CG11583, CG11586, CG11590, CG11593, CG11596, CG11597, CG11601, CG11608, CG11617, CG11638, CG11655, CG11658, CG11674, CG11679, CG11686,
CG11695, CG11696, CG11699, CG11700, CG11710, CG11714, CG1172, CG11722, CG11737, CG11755, CG11756, CG11771, CG11777, CG11779, CG11788, CG11790, CG11791, CG11807, CG11808, CG11811, CG11815, CG11825, CG11828, CG11837, CG11839,
CG11857, CG11858, CG11882, CG11883, CG11885, CG11902, CG11906, CG11920, CG11927, CG11961, CG11964, CG11970, CG11975, CG11980, CG11983, CG12010, CG12012, CG12016, CG12024, CG12025, CG12054, CG12056, CG12057, CG12065, CG12075,
CG12081, CG12084, CG12093, CG12096, CG12099, CG12104, CG12107, CG12112, CG12115, CG12121, CG12123, CG12128, CG12129, CG12155, CG12159, CG12171, CG12177, CG12182, CG12194, CG12204, CG12213, CG12219, CG12236, CG12237, CG12241,
CG1227, CG12290, CG12299, CG12301, CG12320, CG12321, CG12325, CG1233, CG12341, CG12343, CG1236, CG12375, CG12379, CG12384, CG1239, CG12391, CG12490, CG12520, CG12541, CG12576, CG12608, CG12617, CG12643, CG12659, CG12698,
CG12702, CG12713, CG12728, CG12730, CG12746, CG1275, CG12773, CG12811, CG12818, CG12848, CG12849, CG12851, CG12863, CG12877, CG12883, CG12895, CG12896, CG12909, CG12920, CG12929, CG12935, CG12942, CG12974, CG12986, CG12991,
CG13001, CG13002, CG13005, CG13014, CG13016, CG13018, CG13045, CG1307, CG13077, CG13084, CG13086, CG13088, CG13096, CG13097, CG13123, CG13124, CG13126, CG13148, CG13151, CG1316, CG1317, CG13170, CG13177, CG13185, CG13192,
CG13220, CG13248, CG13284, CG13293, CG13295, CG13312, CG13319, CG13326, CG13334, CG13339, CG13344, CG13364, CG13365, CG13369, CG13373, CG13380, CG13384, CG13390, CG13392, CG13398, CG13430, CG1344, CG13445, CG13484, CG13501,
CG13531, CG1354, CG13551, CG13560, CG13575, CG13585, CG13599, CG1360, CG13603, CG13605, CG13609, CG13623, CG13625, CG13630, CG13667, CG13671, CG13689, CG13690, CG13692, CG13698, CG13707, CG1371, CG13742, CG13748, CG13751,
CG13760, CG13766, CG13775, CG13784, CG13806, CG13810, CG13837, CG13850, CG13876, CG13887, CG13893, CG13896, CG13901, CG13912, CG13917, CG13926, CG13933, CG13949, CG13955, CG13970, CG13982, CG13994, CG14005, CG14036, CG14043,
CG1407, CG14073, CG14074, CG14079, CG14085, CG14100, CG14102, CG14104, CG14130, CG14135, CG1416, CG14160, CG1418, CG14182, CG14186, CG14194, CG14196, CG14200, CG14207, CG14210, CG14212, CG14220, CG14223, CG14227, CG14229,
CG14230, CG14232, CG14244, CG14270, CG14286, CG14292, CG14312, CG14321, CG14322, CG14339, CG14341, CG14352, CG14355, CG1440, CG14400, CG14401, CG14408, CG14411, CG14414, CG14434, CG14435, CG14442, CG14450, CG14464, CG14478,
CG14480, CG14483, CG14511, CG14543, CG14545, CG14561, CG14609, CG14610, CG14613, CG14618, CG14621, CG1463, CG14630, CG14641, CG14645, CG14646, CG14647, CG14650, CG14657, CG14664, CG14667, CG14671, CG14676, CG1468, CG14683,
CG14696, CG14710, CG14711, CG14712, CG14715, CG14757, CG14762, CG14764, CG14767, CG14787, CG14795, CG14803, CG14805, CG14817, CG14818, CG14829, CG14852, CG1486, CG14860, CG14864, CG14879, CG14881, CG14882, CG14883, CG14903,
CG14907, CG1492, CG14933, CG14965, CG14966, CG14968, CG14969, CG14971, CG14982, CG14985, CG14990, CG14995, CG15012, CG15019, CG15024, CG15025, CG15027, CG15073, CG15083, CG15084, CG15098, CG15099, CG15107, CG15111, CG15117,
CG15118, CG15120, CG1513, CG15141, CG15160, CG15208, CG15211, CG15213, CG15221, CG1523, CG15237, CG15247, CG15279, CG1529, CG15306, CG15308, CG15317, CG1532, CG15347, CG15356, CG15362, CG15375, CG15385, CG15386, CG15390,
CG1542, CG15432, CG15435, CG15439, CG1544, CG15443, CG15445, CG15456, CG15465, CG15484, CG15514, CG15517, CG15525, CG15528, CG15533, CG15535, CG15536, CG15544, CG15561, CG15601, CG15643, CG15653, CG15701, CG1571, CG15715,
CG15717, CG1572, CG15739, CG15742, CG15743, CG15747, CG1575, CG15754, CG15767, CG15771, CG1578, CG15812, CG15814, CG1582, CG15877, CG15891, CG15908, CG15912, CG15914, CG15916, CG15922, CG15930, CG1598, CG1602, CG1603,
CG1607, CG1620, CG1622, CG1632, CG1636, CG1637, CG1640, CG1647, CG1648, CG1662, CG1663, CG16700, CG1671, CG16711, CG16717, CG16721, CG16736, CG16753, CG1677, CG16787, CG16798, CG16812, CG16865, CG16868, CG16888,
CG16890, CG16896, CG16903, CG16935, CG16952, CG16972, CG16986, CG16989, CG17002, CG17019, CG1703, CG17059, CG17065, CG17068, CG17078, CG17110, CG17127, CG17141, CG17145, CG17162, CG17163, CG17168, CG17186, CG17202, CG17207,
CG17219, CG17230, CG17233, CG17249, CG17266, CG17271, CG17272, CG17292, CG17294, CG17327, CG17343, CG17364, CG1737, CG17375, CG17378, CG1738, CG17385, CG17486, CG17490, CG1750, CG17508, CG17528, CG17544, CG17562, CG17568,
CG17574, CG17593, CG17597, CG17598, CG17600, CG17612, CG17625, CG17636, CG1764, CG17646, CG17648, CG17652, CG17660, CG17681, CG17683, CG17712, CG17721, CG17734, CG17746, CG17754, CG17768, CG17776, CG17778, CG17816, CG17834,
CG17841, CG1785, CG17855, CG17883, CG1789, CG17896, CG17977, CG17982, CG17985, CG18004, CG1801, CG18011, CG18048, CG1806, CG18081, CG18094, CG1812, CG18170, CG18213, CG1824, CG18259, CG18262, CG18273, CG18343, CG1835,
CG18418, CG18428, CG1847, CG18508, CG18528, CG18549, CG18596, CG18622, CG18659, CG18661, CG18731, CG18749, CG18764, CG18766, CG18809, CG1902, CG1907, CG1910, CG1927, CG1941, CG1943, CG1951, CG1965, CG1998, CG2004,
CG2006, CG2017, CG2021, CG2059, CG2061, CG2065, CG2076, CG2082, CG2100, CG2116, CG2124, CG2126, CG2129, CG2147, CG2162, CG2182, CG2186, CG2200, CG2201, CG2202, CG2211, CG2217, CG2218, CG2224, CG2225,
CG2246, CG2247, CG2258, CG2260, CG2310, CG2321, CG2493, CG2519, CG2540, CG2604, CG2608, CG2611, CG2614, CG2656, CG2685, CG2691, CG2694, CG2698, CG2701, CG2712, CG2747, CG2765, CG2767, CG2790, CG2794,
CG2811, CG2812, CG2818, CG2852, CG2865, CG2875, CG2887, CG2889, CG2906, CG2909, CG2921, CG2924, CG2926, CG2931, CG2938, CG2964, CG2972, CG2991, CG2993, CG30001, CG30010, CG30015, CG30020, CG30022, CG3008,
CG30089, CG3009, CG30091, CG30094, CG30096, CG30100, CG30103, CG30105, CG30108, CG30109, CG30120, CG30122, CG30156, CG30159, CG30161, CG3021, CG30269, CG30271, CG30273, CG30283, CG30289, CG30338, CG30344, CG30349, CG3036,
CG30377, CG30379, CG3038, CG30380, CG30383, CG30389, CG30394, CG3040, CG30414, CG30427, CG30428, CG30440, CG3045, CG30466, CG30467, CG30491, CG30496, CG3061, CG3065, CG3071, CG3085, CG31021, CG31036, CG31038, CG3104,
CG31041, CG31064, CG31075, CG31100, CG31109, CG31111, CG31122, CG31125, CG31126, CG31140, CG31141, CG31145, CG31156, CG31195, CG31211, CG31220, CG31223, CG31224, CG31229, CG31249, CG31251, CG31278, CG31279, CG31301, CG31342,
CG31344, CG31360, CG31365, CG31368, CG31381, CG31388, CG31441, CG31457, CG31460, CG3149, CG31493, CG31495, CG31510, CG31516, CG31522, CG31523, CG31549, CG31550, CG3156, CG31626, CG3163, CG31635, CG31637, CG31638, CG31650,
CG31678, CG31715, CG31717, CG31729, CG31743, CG31751, CG31759, CG3176, CG31776, CG31793, CG31798, CG31800, CG31810, CG3184, CG31886, CG31898, CG31908, CG3191, CG31915, CG31917, CG31922, CG31928, CG31937, CG31955, CG31957,
CG31974, CG3198, CG31998, CG31999, CG32017, CG32022, CG32024, CG32061, CG32066, CG32069, CG32071, CG32075, CG32091, CG32095, CG32100, CG32104, CG32107, CG32112, CG32161, CG32176, CG32195, CG32196, CG32202, CG32221, CG3223,
CG3224, CG32243, CG3225, CG3226, CG32262, CG32263, CG32264, CG32267, CG32269, CG32270, CG32280, CG32301, CG32313, CG32318, CG32344, CG32365, CG32409, CG32425, CG32428, CG32436, CG32440, CG32448, CG32452, CG32473, CG32483,
CG32486, CG32500, CG32512, CG3253, CG32533, CG32536, CG32537, CG32547, CG32554, CG32573, CG32576, CG32579, CG32590, CG32599, CG32625, CG32638, CG32647, CG32679, CG32687, CG32695, CG32700, CG32708, CG32756, CG32767, CG3277,
CG32772, CG32801, CG32808, CG32809, CG3281, CG32812, CG32813, CG32814, CG32817, CG32832, CG32856, CG3294, CG3301, CG33017, CG3308, CG33080, CG3309, CG33090, CG33093, CG33095, CG33096, CG33099, CG33107, CG33108, CG33111,
CG33116, CG33144, CG33155, CG33158, CG33169, CG33170, CG33172, CG33177, CG33203, CG33228, CG33229, CG33230, CG33270, CG33272, CG33298, CG33303, CG33307, CG33331, CG33332, CG3335, CG3337, CG33453, CG33465, CG33474, CG33493,
CG33494, CG33506, CG33523, CG3356, CG3358, CG33626, CG33632, CG33635, CG33647, CG33672, CG33679, CG3368, CG33695, CG33722, CG33775, CG33791, CG33792, CG33932, CG33941, CG33947, CG33958, CG33969, CG33981, CG33995, CG34001,
CG34005, CG34015, CG3402, CG34033, CG34039, CG34054, CG3407, CG3408, CG34112, CG34116, CG34117, CG34126, CG34132, CG34133, CG34140, CG34149, CG34150, CG34163, CG34164, CG34174, CG34179, CG34183, CG34195, CG34199, CG3420,
CG34200, CG34203, CG34208, CG34210, CG34213, CG34228, CG34229, CG34244, CG34250, CG34253, CG34279, CG34280, CG34288, CG34290, CG34299, CG3430, CG34308, CG34310, CG34313, CG34315, CG3434, CG34345, CG34347, CG34348, CG34355,
CG3436, CG3437, CG34376, CG34386, CG34396, CG34404, CG34408, CG34434, CG34457, CG3448, CG3500, CG3505, CG3520, CG3527, CG3529, CG3548, CG3552, CG3556, CG3558, CG3566, CG3587, CG3589, CG3594, CG3609, CG3618,
CG3625, CG3626, CG3631, CG3632, CG3634, CG3638, CG3651, CG3652, CG3662, CG3663, CG3679, CG3698, CG3702, CG3719, CG3726, CG3732, CG3735, CG3740, CG3744, CG3760, CG3764, CG3776, CG3777, CG3788, CG3792,
CG3793, CG3803, CG3808, CG3815, CG3817, CG3829, CG3847, CG3857, CG3860, CG3862, CG3894, CG3902, CG3907, CG3909, CG3918, CG3919, CG4004, CG40045, CG40191, CG4022, CG40228, CG4036, CG4041, CG4042, CG4049,
CG4069, CG4074, CG4080, CG4098, CG4101, CG41099, CG41128, CG4119, CG4174, CG4186, CG4199, CG4210, CG42232, CG42238, CG42239, CG42240, CG42245, CG42258, CG42260, CG42268, CG4230, CG42306, CG42307, CG42324, CG42336,
CG42340, CG42353, CG42360, CG42361, CG42369, CG42371, CG42372, CG42374, CG42375, CG42376, CG42379, CG4238, CG42380, CG42381, CG4239, CG42391, CG42445, CG42455, CG42486, CG42488, CG42495, CG42496, CG42497, CG42500, CG42507,
CG42512, CG42516, CG42518, CG42524, CG42526, CG42534, CG42535, CG42536, CG42542, CG42553, CG42554, CG42564, CG42568, CG42588, CG42613, CG42637, CG4267, CG42680, CG4269, CG42697, CG42699, CG42700, CG42711, CG42714, CG42724,
CG42740, CG42741, CG42788, CG42806, CG4281, CG42813, CG4282, CG42832, CG42833, CG42837, CG4286, CG4287, CG4291, CG4293, CG4294, CG4297, CG43051, CG43062, CG43066, CG43072, CG43089, CG43102, CG43163, CG4318, CG43190,
CG43191, CG43229, CG43293, CG43316, CG43317, CG4332, CG43322, CG43342, CG43346, CG43348, CG43367, CG4338, CG4360, CG4364, CG43658, CG43736, CG43737, CG43739, CG43783, CG43844, CG43886, CG4390, CG43954, CG44000, CG44001,
CG44002, CG44008, CG4404, CG44088, CG44194, CG4424, CG44242, CG44249, CG44286, CG44303, CG4440, CG4452, CG44532, CG4455, CG4459, CG4476, CG44774, CG44838, CG4496, CG4497, CG4502, CG45049, CG45060, CG45063, CG45069,
CG45084, CG45085, CG45086, CG45089, CG45092, CG45099, CG45100, CG45101, CG4511, CG45218, CG4537, CG45428, CG4553, CG4554, CG4558, CG4565, CG4592, CG4594, CG4598, CG4610, CG4611, CG4612, CG4615, CG4617, CG4619,
CG4622, CG4627, CG46280, CG46281, CG46303, CG46309, CG46310, CG46311, CG46312, CG46318, CG46320, CG46321, CG46339, CG4645, CG4646, CG4658, CG4678, CG4679, CG4707, CG4709, CG4733, CG4743, CG4751, CG4752, CG4806,
CG4820, CG4822, CG4839, CG4853, CG4854, CG4860, CG4866, CG4882, CG4884, CG4887, CG4896, CG4911, CG4927, CG4942, CG4949, CG4951, CG4968, CG4970, CG4972, CG4975, CG4984, CG4991, CG4995, CG5001, CG5004,
CG5013, CG5021, CG5026, CG5033, CG5056, CG5065, CG5068, CG5080, CG5087, CG5098, CG5112, CG5114, CG5116, CG5126, CG5131, CG5149, CG5167, CG5174, CG5180, CG5191, CG5196, CG5214, CG5235, CG5250, CG5273,
CG5274, CG5276, CG5281, CG5292, CG5323, CG5327, CG5339, CG5346, CG5355, CG5359, CG5377, CG5381, CG5382, CG5388, CG5390, CG5412, CG5439, CG5445, CG5446, CG5447, CG5478, CG5498, CG5500, CG5504, CG5510,
CG5515, CG5516, CG5521, CG5532, CG5535, CG5541, CG5543, CG5554, CG5555, CG5569, CG5592, CG5611, CG5646, CG5653, CG5664, CG5674, CG5676, CG5697, CG5708, CG5715, CG5721, CG5726, CG5757, CG5758, CG5767
